ZNF324 (zinc finger protein 324)
Homo sapiens, DoRothEA, low-confidence levels D and E

Confidence scale: A (highest, curated) to E (lowest, predicted from motifs or co-expression)

Confidence E, positive mode of regulation (707):
AAMP, AAR2, ABCA13, ABCA2, ABHD4, ABT1, ACHE, ACP5, ACSF2, ACSF3, ACSL5, ACVR1B, ACVRL1, ADA, ADAM18, ADAP1, ADGRG3, ADH6, ADISSP, AEBP1, AGAP3, AK8, AK9, AKAP14, AKAP8,
AKR7L, ALG10, ALG10B, ALK, ALKBH2, ANAPC5, ANKRD11, ANKRD52, AP1B1, AP3D1, AP5B1, APH1A, APLP1, AQP3, ARAP3, ARFIP2, ARHGAP26, ARHGAP35, ARHGEF18, ARHGEF2, ARID1A, ARID4B, ARIH2OS, ARPC2, ASAP3,
ASB1, ASB6, ASPRV1, ATAT1, ATG2A, ATG5, ATP13A1, ATP2A1, ATP5MK, ATP6V1H, ATXN1L, ATXN7L3, ATXN7L3B, B3GNT4, BAHD1, BAP1, BCAS3, BCL2L1, BEAN1, BET1L, BMP3, BRD1, BRD2, BRD4, BRPF1,
BRWD3, BSN, BTBD9, C10orf95, C1orf53, C20orf173, C20orf204, C4B_2, C6orf118, C6orf47, CA6, CABP1, CACTIN, CADM2, CALCB, CAMP, CARD10, CARMIL3, CASP4, CAT, CBX6, CCAR2, CCDC120, CCDC142, CCDC159,
CCDC71, CCDC74A, CCDC88B, CCNT1, CCR7, CD160, CD300A, CD99L2, CDC42BPB, CDKN2A, CENPT, CEP250, CES2, CHAMP1, CHD4, CHD8, CHERP, CHPF2, CHRNG, CHST5, CIBAR2, CLP1, CLTCL1, CNOT2, COL18A1,
CORO2A, CPSF4L, CPXM2, CSN2, CSNK1D, CSNK2A1, CST1, CST4, CTDP1, CTNNA1, CTNS, CUX2, CXCR1, CYB5R3, CYP26B1, CYSTM1, DBH, DBN1, DCAF1, DCTN1, DDA1, DDB1, DDX11, DDX23, DDX24,
DDX42, DDX51, DDX54, DEPDC5, DGCR8, DHRS4, DHRS4L2, DHRS7B, DHX30, DHX32, DHX38, DHX8, DLEC1, DLGAP1, DNAJC11, DNAJC14, DNM1, DOCK8, DRC4, E2F7, ECEL1, ECM1, EDA2R, EDC4, EHMT1,
EIF1AD, EIF4E3, ELK1, ELOVL2, EPHB4, ERBB3, ERICH4, ERRFI1, ERVK3-1, ESS2, EXOSC2, F13A1, FAF2, FAM168B, FANK1, FBRS, FBXL16, FBXL18, FBXO10, FBXO41, FEM1A, FEN1, FGF1, FGF4, FLOT2,
FMO1, FUS, GAB1, GABRA4, GALNS, GALNT14, GALNT15, GARIN1B, GCC1, GCDH, GCN1, GDPD1, GET4, GFAP, GFI1, GGCT, GIGYF1, GIMAP7, GJC2, GLS2, GLUD1, GLYR1, GM2A, GMEB2, GPHA2,
GPN2, GPR108, GPR25, GPR61, GPR75, GRAMD4, GRIK3, GRM4, GRWD1, GSDMA, GSS, GSTCD, GTF2F1, GTF3C2, GTF3C4, HARS1, HCFC1, HCN4, HCRTR1, HDAC1, HDAC4, HERC2, HHATL, HMGN2, HMOX2,
HNRNPA0, HNRNPUL2, HOXB7, HOXC13, HPS6, HRCT1, HSD17B2, HSF4, HTT, HUNK, ICAM3, ICE1, IFNA16, IFNL2, IFNL3, IL10RB, IL11RA, INSRR, INTS12, INTS5, IP6K1, IPO9, IQSEC2, ISG20, ITPA,
KALRN, KAT5, KATNIP, KCNIP4, KCNJ8, KCNK15, KDM2A, KDM4B, KDM4E, KHDC1, KHSRP, KIAA0232, KIAA0513, KIF26B, KLC3, KLHDC7B, KLHL18, KLK10, KLK11, KMT2B, KMT2D, KRT36, KRT78, KTI12, LARP1,
LARS2, LCMT2, LCN12, LEF1, LEFTY2, LFNG, LMBRD1, LRBA, LRRC41, LRRC47, LRRC4B, LTO1, MAFK, MAGEB17, MAGEH1, MASP1, MASP2, MAT2A, MB, MBD1, MBD6, MC5R, MDC1, MDGA1, MDN1,
MEGF8, MEIS3, MELTF, MEPCE, MGRN1, MIEF1, MIEF2, MIF4GD, MISP, MLXIP, MNT, MOCS3, MOGS, MON1B, MOV10L1, MRPL34, MRPS9, MTHFR, MTMR1, MTMR4, MUC16, MUL1, MYBBP1A, MYH13, MYNN,
NAPA, NDST2, NDUFB3, NEURL4, NFIC, NFX1, NGFR, NOL6, NOLC1, NOP56, NOP9, NOX5, NPLOC4, NQO2, NR5A2, NSD1, NSMF, NTRK3, NUCB2, NUCLEOLIN, NUDT4, NUP133, NUP210, NUP214, OBSCN,
OLFM1, OR2C1, ORC3, OSBPL5, OSTM1, PAQR4, PAQR6, PAX2, PAX5, PCK2, PCNX2, PCNX3, PDCD11, PDCD6, PDE9A, PES1, PEX26, PFAS, PGAP2, PIGS, PINLYP, PITPNA, PKM, PLA2G4A, PLA2G4C,
PLAGL2, PLCB2, PLEC, PLEKHB2, PLEKHG5, PLEKHM1, PLXNC1, PMAIP1, PNMT, PNPLA1, POLR1A, POLR2A, POLR2G, POLR3A, POLR3C, POLR3H, POM121, POM121C, POU3F3, PPAN, PPM1H, PPP6R1, PREB, PRKCZ, PROSER3,
PRPF3, PRPF6, PRPF8, PRPSAP2, PRR18, PRRC2A, PRRC2B, PTBP2, PTGS1, PTH2R, PTK7, PTN, QRICH1, QTRT2, RAB33A, RAB35, RAB5B, RABEP1, RAC2, RAD54L2, RALGDS, RAP1GAP2, RARA, RARS2, RASA4,
RASA4B, RASAL3, RAVER1, RBM15B, RBM42, REEP4, RET, RGP1, RGS3, RHOBTB1, RHPN2, RINL, RIOX1, RIPK1, RNF11, RNF121, RNF123, RNF31, RNF40, RNF8, RNPEPL1, ROPN1B, RPL21, RPL36AL, RPRD1B,
RPTOR, RRP1B, RSPH4A, RTEL1, RTEL1-TNFRSF6B, RTL4, RTL6, RUSC2, RXRA, SAP130, SART1, SCARB1, SCRG1, SCYL1, SCYL3, SEC16A, SEC24C, SEC61A1, SELENOO, SELENOT, SEMA4B, SEMA5B, SEMA6C, SEPTIN6, SETD1A,
SETD1B, SF1, SF3B4, SFTPB, SFTPC, SGSM1, SH2D3A, SH2D3C, SH2D6, SHLD2, SIGLEC15, SIN3A, SKA1, SLC14A1, SLC16A5, SLC18A1, SLC22A4, SLC25A44, SLC25A47, SLC35G3, SLC35G5, SLC39A8, SLC43A2, SLC45A3, SLC4A9,
SLC6A8, SLC7A14, SLC9A8, SMARCD3, SMCR8, SMIM10, SMIM14, SMIM35, SMU1, SMURF2, SNAP47, SNIP1, SNRNP200, SNTG2, SOCS7, SOHLH1, SORT1, SOX5, SOX6, SP110, SP6, SPACA9, SPATA2, SPATA31G1, SPEN,
SPESP1, SPHK1, SPRED1, SPTLC1, SRC, SRCAP, SREBF2, SRFBP1, SRPK2, SSRP1, STARD10, STAT5A, STK25, STOML1, STYXL1, SUPT16H, SUPT6H, SUV39H1, SYBU, SYK, SZT2, TAF6L, TAFA5, TAS1R2, TBC1D22A,
TBCC, TBKBP1, TBL2, TCF24, TECR, TET3, TEX13C, TEX261, TF, TFIP11, TGFBI, TGFBRAP1, THAP3, THRAP3, TIMM23, TIMM23B, TINF2, TJP1, TM2D2, TMC2, TMC8, TMEM123, TMEM132B, TMEM145, TMEM231,
TMEM245, TMEM255A, TMSB15A, TMUB1, TNPO2, TNS3, TOE1, TRAM2, TRAPPC10, TRAPPC2L, TRIM26, TRIM35, TRIM47, TRIM56, TRIO, TRMT44, TRRAP, TSC22D1, TSC22D3, TSLP, TSPAN4, TSPOAP1, TSTD2, TTC13, TTC9C,
TTPAL, TXLNA, UACA, UBAP2, UBE2R2, UBE4A, ULBP1, ULBP3, UNC80, URB2, USP19, USP20, USP22, USP25, USP7, UTF1, UTP3, VBP1, VEZT, VPS18, VPS26B, VTI1A, VWA5B1, WDR46, WDR55,
WDR74, WDR81, WIF1, WNK2, WNT10B, XPA, XPC, XRN2, YES1, YKT6, YPEL4, YTHDF1, YTHDF2, ZBTB39, ZBTB45, ZC3H4, ZDHHC11, ZDHHC13, ZDHHC24, ZFYVE27, ZNF114, ZNF136, ZNF142, ZNF213, ZNF233,
ZNF275, ZNF3, ZNF304, ZNF317, ZNF324B, ZNF335, ZNF384, ZNF385A, ZNF408, ZNF446, ZNF451, ZNF462, ZNF48, ZNF512B, ZNF558, ZNF560, ZNF562, ZNF581, ZNF584, ZNF587B, ZNF629, ZNF669, ZNF687, ZNF689, ZNF699,
ZNF707, ZNF740, ZNF778, ZNFX1, ZSCAN25, ZSWIM8, ZZEF1
